regulation of chlorophyll metabolic process
Arabidopsis thaliana, Gene Ontology annotations

Any process that modulates the frequency, rate or extent of the chemical reactions and pathways involving chlorophyll.

Identifier: GO:0090056
Parent terms: is a regulation of tetrapyrrole metabolic process
Regulates: regulates chlorophyll metabolic process
Child terms with annotated genes: regulation of chlorophyll catabolic process (7); regulation of chlorophyll biosynthetic process (26)
Aspect: biological process
Evidence codes: IMP mutant phenotype

Genes annotated directly (1):
- EMB1303 (embryo defective 1303): acts upstream of or within, IMP PMID:19581937

Further genes annotated to more specific terms (32):
ABCB25, ABF4, ACDO1, AT1G10657, AT2G35260, AT3G22690, AT3G28990, AT3G55240, AT4G11910, AT5G02580, BPG2, CGA1, CLPC1, ELIP1, ELIP2, GLK2, GNC, GPRI1, HK2, HK3, LIL3:1, LIL3:2, NAC046, NTRC, PP5.2,
PUB43, RR1, RR10, RR12, SAUL1, SHW1, UPM1
